# Alcoholism

Organism: Homo sapiens
Source: Enrichr library PhenGenI Association 2021
Set type: genes mapped to variants associated with a trait
Resource: https://www.ncbi.nlm.nih.gov/gap/phegeni

Genes (656):
AADAT, AAMDC, AARD, ABCC13, ABCC4, ABI3BP, ACKR3, ACSM4, ACTG1P13, ACTN3, ADAM17, ADAM20P3, ADAMTS1, ADAMTSL1, ADH1B, ADH1C, ADRA1D, ADRA2A, AGBL1-AS1, AHCYP4, AHSP, AK4P5, AKAP19, AKAP7, ALDH2,
ALK, ALX3, ANGPTL5, ANKRD44, ANKRD44-IT1, ANKS1A, AOX2P, ARHGAP8, ARID1B, ARL15, ARL4A, ASB13, ATG12P1, ATP11B, ATP5MFP3, ATXN8OS, B3GALT1, B3GALT5, BARHL2, BBX, BCKDHB, BMPER, BMPR1A, BOD1, BPTF,
BTBD16, BTBD3, BTBD7P2, BTG3, BUD13, C11orf91, C15orf32, C1orf220, C21orf91-OT1, C6orf118, C6orf141, CACNB4, CAMTA1, CARS1, CASP3P1, CASZ1, CC2D2B, CCBE1, CCDC54, CCNT1, CCT3P1, CD53, CDH11, CDK14, CFAP53,
CHRD, CKS2, CLCN4, CLDN10, CLIC4, CMTM8, CNBD1, CNTN5, CNTNAP2, COL6A1, COL8A1, COLQ, COPS8, COX6CP4, CPE, CPED1, CRBN, CRISP3, CSGALNACT1, CSMD1, CSMD2, CSRNP3, CST1, CST2P1, CTD-2154B17.1,
CTH, CTNNA2, CTNND2, CTTNBP2, CUTC, CXCR4, CYCSP14, CYCSP17, CYCSP42, CYYR1, DAB1, DARS1, DCC, DCHS1, DCN, DDC, DDHD1, DEGS2, DISC1, DMRTA1, DNAH3, DNAJA1P5, DNMT3AP1, DPF3, DPH6-DT,
DPP6, DSCAML1, DSE, DUTP5, DYNC1I1, DYNLRB1, EDEM2, EFL1, EIF3KP2, ELOVL5, EMB, ENTPD1-AS1, ENTPD7, EPHA7, EPHB3, ERAP1, ESR1, ETAA1, FABP5P6, FAF1, FAM13C, FAM170A, FAM81A, FARS2, FASLG,
FBXO33, FBXO8, FHIT, FLJ31662, FLJ43879, FLNB, FLT4, FMN1, FMN2, FMNL2, FOXP2, FRMD4B, FSIP2, FSTL5, FTH1P2, FUT9, FXNP1, FXYD3, GABRG3, GABRR2, GADD45G, GALM, GALNT13, GALNT6, GAPLINC,
GATD3, GCLC, GGNBP1, GINS3, GLRA3, GLRX3, GMCL2, GNAL, GNG12-AS1, GNPATP, GOLGA3, GRIK3, GRM5, GRXCR1, GSS, GTF3A, GTSF1L, HAO2, HCN1, HDAC4, HECW1, HELT, HIGD1AP18, HIP1, HIVEP1,
HMG20A, HMGB1P29, HMGN2P8, HNRNPA1L3, HNRNPA1P20, HNRNPCP9, HNRNPKP2, HNRNPLL, HRH1, HSPA13, HSPE1P20, HTR1A, HTR1F, IGF1R, IKZF1, IL12B, IL25, ILK, ING3, IQSEC3, ISCA1P1, ISCA1P2, ISCA1P6, ITGAD, ITPRIPL2,
JAK2, KANSL2, KCNA3, KCND2, KCNH8, KCNIP1, KCNIP1-OT1, KCNJ6, KCNMA1, KCNQ5, KCTD1, KIAA0040, KIAA1191, KIAA1549L, KIF5C, KIRREL1, KLF6, KLHL42, KLK4, KLK5, KPNA2, KRT1, KRT18P16, KRT18P30, KRT18P59,
KRT18P66, KRT76, LAMA2, LARGE1, LCLAT1, LGALS2, LHPP, LHX4, LHX4-AS1, LINC00052, LINC00290, LINC00308, LINC00395, LINC00460, LINC00470, LINC00550, LINC00603, LINC00701, LINC00898, LINC00924, LINC00939, LINC01122, LINC01239, LINC01242, LINC01387,
LINC01550, LINC01619, LINC02393, LINC02694, LINC02911, LINC02914, LINGO1, LINGO2, LMCD1-AS1, LOC101927652, LOC101927797, LOC101928721, LOC102723663, LOC102724058, LOC102724534, LOC102724596, LOC102724778, LOC150935, LOC401478, LOC574538, LPAR1, LPCAT1, LPP, LPP-AS1, LRFN5,
LRP8, LRRC28, LSAMP, LSM8, LSP1, LSP1P3, LYPD6B, MACROD2, MAML3, MAN2C1, MANEA-DT, MAP1LC3A, MAP3K9, MAP4, MAPK6P2, MAPKAPK5P1, MAPRE1P1, MARK2P14, MARK2P15, MB21D2, MBNL2, MCPH1, MCTP2, ME2P1, MESTP4,
METTL4, METTL8P1, MFAP3L, MICAL2, MICU3, MID1, MINAR1, MIPOL1, MIR1263, MIR1265, MIR1302-7, MIR3144, MIR3201, MIR3610, MIR378C, MIR383, MIR3920, MIR3924, MIR4293, MIR4320, MIR4424, MIR4472-1, MIR4510, MIR4659B, MIR4785,
MIR548AD, MIR548AQ, MIR5702, MIR574, MIR6072, MIR6075, MIR6887, MIR8056, MIR8081, MMADHC, MMD, MMRN1, MREG, MRPL46, MRPS18BP2, MRPS21P2, MRPS35P3, MSR1, MSX1, MTCL1P1, MTHFD2P4, MUC2, MUC6, MUC7, MYH7B,
MYO18A, MYO1E, MYZAP, NAALADL2, NANOGP3, NAP1L4, NAV2, NBEAL1, NCAM2, NCOA6, NEIL2, NENF, NFE2L3P1, NFIL3, NGF, NLRP11, NMTRV-TAC1-1, NPAS3, NPHP3-AS1, NPIPA8, NPM1P28, NR2F2-AS1, NRBF2P3, NRDC, NRIP1,
NRM, NRXN3, NTRK3-AS1, NUBP1, NUFIP1P1, NUP210, NXPH2, NYAP2, OCA2, OLFM3, OPA3, OPCML, OR10K1, OR10V7P, OR11I1P, OR2AI1P, OR51L1, OR51P1P, OR52R1, OR52Y1P, OSBPL5, OTOL1, OXTR, PA2G4P2, PABPC1P11,
PAICSP2, PAPPA, PARP8, PCBP2P3, PCDH15, PCDH17, PCDH7, PCDH9, PCDH9-AS3, PCNX1, PDK4, PDZD7, PECR, PELP1, PEX14, PEX5, PGBD4P4, PGBD5, PHACTR1, PHB2P1, PHLDB2, PIK3C2B, PITRM1-AS1, PIWIL4, PKD1L2,
PKIA, PKNOX2, PLEKHG1, PLSCR5, PMAIP1, PMF1, PMF1-BGLAP, PNPT1P2, POLR3KP2, POU3F4, PPCDC, PPFIA2, PPP1R18, PPP2R2B, PPP2R5C, PRKCA, PRKCE, PRKG1, PRR16, PRR5-ARHGAP8, PRR5L, PRSS54, PSMA6P3, PSMC1P6, PTGER4,
PTHLH, PTPRM, PTPRS, PURPL, PUS7P1, QKI, RAB5CP2, RAD23BP1, RAD52, RANP6, RASGRP1, RASL11A, RBM43P1, RBM5, RBM6, RBMS3-AS3, RBMX2P4, RBMXP2, RERG-AS1, RFPL4AP1, RFTN1, RGS6, RHAG, RHOG, RIN3,
RIPOR2, RMST, RNA5SP125, RNA5SP173, RNA5SP208, RNA5SP215, RNA5SP225, RNA5SP38, RNA5SP69, RNA5SP94, RNY4P22, RPL12P34, RPL15P15, RPL15P3, RPL18P4, RPL22P7, RPL23AP44, RPL23AP54, RPL26P21, RPL27AP6, RPL29P13, RPL30P2, RPL31P36, RPL31P53, RPL32P28,
RPL36AP45, RPL6P2, RPL6P25, RPL6P27, RPL7AP12, RPL7L1P8, RPL7P47, RPLP1P4, RPS13P7, RPS14P10, RPS15AP34, RPS21P5, RPS23P5, RPS24P4, RPS27AP16, RPS27P22, RPS3AP17, RPS3AP46, RPS7P7, RPSAP11, RPSAP25, RRAS2, RUNX3, RUSF1, SCN1A,
SDHAP3, SELE, SELL, SEPHS1P2, SERBP1, SERINC2, SEZ6L, SFRP1, SGCG, SH3BP5, SH3BP5-AS1, SHC3, SI, SIMC1, SLC14A2, SLC25A3P1, SLC25A4, SLC25A5P2, SLC25A6P5, SLC2A14, SLC37A3, SLC39A10, SLC6A11, SLC6A15, SLC6A6,
SLC6A9, SLC9A9, SNCA, SNCAIP, SNHG18, SNRPEP8, SOX2-OT, SOX5, SPATA13, SPINDOC, SPMIP7, SRBD1, ST8SIA2, STARD13, STRN3, STX18-AS1, SUCO, SUGCT, SUMF1, SYN2, SYNGR1, SYT17, TAFA1, TANK, TBX3,
TCF4, TEKT5, TERF1P4, THSD7B, TLN2, TMEM108, TMEM132C, TMEM156, TMTC2, TNN, TOMM22P6, TOX2, TPK1, TRA2B, TRC-GCA5-1, TRE-CTC9-1, TRPC4AP, TRQ-TTG9-1, TRR-CCG2-1, TSNAX-DISC1, TSPAN2, TTC28, TUB, TUBAP1, TUSC3,
UBA52P7, UBBP1, UBE2WP1, UBL4B, UFL1, UNQ6494, UROC1, UTP20, VENTXP7, VN1R16P, VN2R20P, VPS13A-AS1, VPS50, WDR7, WIPF3, WTAP, WWOX, XKR5, YWHAQP1, YY1, YY1P2, ZFAND3, ZFP42, ZMAT4, ZNF274,
ZNF326, ZNF329, ZNF407, ZNF474, ZNF532, ZNF731P
